# hepatic vein thrombosis

Organism: Homo sapiens
Source: Harmonizome dataset DISEASES Text-mining Gene-Disease Association Evidence Scores
Set type: disease
Association: gene-disease associations from automated text-mining of biomedical literature
Measurement: association by text-mining

Genes (52):
PIGA F5 JAK2 F2 PROS1 SERPINC1 PCDHA10 MTHFR PLAT C8B POLL F3 CD59 TYK2 CACNA1B SETD2 LRCH4 TBX22 ALB F7 BCS1L CLEC3A CLEC2B STMN2 SERPIND1
CLEC10A CD55 CPB2 FIP1L1 HINT1 AFP PLG GRHL1 F12 C5 ZNF77 ALPG ALPP ALPL SETD1A CDIPT WIPF2 OR10K1 SLC40A1 F8 CLCN5 AGL MARS1 PDGFRA A1BG
IL31RA APOH
